GO term: tonic smooth muscle contraction
Species: Homo sapiens
Database: Gene Ontology annotations
Description: A process in which force is generated within tonic smooth muscle tissue, resulting in a change in muscle geometry. Force generation involves a chemo-mechanical energy conversion step that is carried out by the actin/myosin complex activity, which generates force through ATP hydrolysis. In the tonic smooth muscle, the muscle contraction occurs without an ordered sarcomeric structure. Tonic smooth muscle contraction occurs as a sustained continuous contraction.
Identifier: GO:0014820
Parent terms: is a smooth muscle contraction
Child terms with annotated genes: artery smooth muscle contraction (5)
Aspect: biological process
Evidence codes: IBA biological aspect of ancestor; ISS sequence or structural similarity

Genes annotated directly (1):
- MYLK (myosin light chain kinase): involved in, ISS; IBA

Further genes annotated to more specific terms (5):
CD38, EDN1, EDN2, EDNRA, HTR2A
